Organism: Sus scrofa
Source: Gene Ontology annotations
Aspect: biological process
Evidence codes: IEA electronic annotation

Genes annotated directly (2):
- DSP (desmoplakin): involved in, IEA
- TMEM107 (transmembrane protein 107): involved in, IEA

Further genes annotated to more specific terms (2):
ATP6AP2, SSBP3

GO term: neural tube patterning
The regionalization process that regulates the coordinated growth that establishes the non-random spatial arrangement of the neural tube.
Identifier: GO:0021532
Parent terms: is a regionalization; part of neural tube development
Child terms with annotated genes: rostrocaudal neural tube patterning (2)
